# PAK2

Organism: Homo sapiens
Source: Harmonizome dataset NURSA Protein-Protein Interactions
Set type: interacting protein
Association: protein-protein associations by co-occurrence of proteins in complexes recovered using IP-MS
Measurement: protein complex by immuno-precipitation followed by mass spectrometry

p21 protein (Cdc42/Rac)-activated kinase 2. The p21 activated kinases (PAK) are critical effectors that link Rho GTPases to cytoskeleton reorganization and nuclear signaling. The PAK proteins are a family of serine/threonine kinases that serve as targets for the small GTP binding proteins, CDC42 and RAC1, and have been implicated in a wide range of biological activities. The protein encoded by this gene is activated by proteolytic cleavage during caspase-mediated apoptosis, and may play a role in regulating the apoptotic events in the dying cell. [provided by RefSeq, Jul 2008] (NCBI Entrez Gene Database, 5062)

Genes (5):
ARHGEF7, GIT1, ARHGEF6, GIT2, PAK1

Link: http://www.ncbi.nlm.nih.gov/gene/5062
